Organism: Macaca mulatta
Source: Gene Ontology annotations
Aspect: biological process
Evidence codes: IEA electronic annotation

Genes annotated directly (2):
- ABCB9 (ATP binding cassette subfamily B member 9): involved in, IEA
- SLC15A1 (solute carrier family 15 member 1): involved in, IEA

Further genes annotated to more specific terms (7):
- ABCC1 (ATP binding cassette subfamily C member 1)
- ABCC5 (ATP binding cassette subfamily C member 5)
- SLC13A3 (solute carrier family 13 member 3)
- SLC15A2 (solute carrier family 15 member 2)
- SLC15A3 (solute carrier family 15 member 3)
- SLC15A4 (solute carrier family 15 member 4)
- SLC25A39 (solute carrier family 25 member 39)

GO term: oligopeptide transmembrane transport
The process in which an oligopeptide is transported across a membrane. Oligopeptides are molecules that contain a small number (2 to 20) of amino-acid residues connected by peptide linkages.
Identifier: GO:0035672
Synonyms: oligopeptide membrane transport
Parent terms: is a oligopeptide transport; is a transmembrane transport
Child terms with annotated genes: dipeptide transmembrane transport (4); tripeptide transmembrane transport (4); oligopeptide import across plasma membrane (4)
